# negative regulation of protein ubiquitination

Organism: Xenopus laevis
Source: Gene Ontology annotations
Aspect: biological process
Evidence codes: IDA direct assay; IMP mutant phenotype; ISS sequence or structural similarity

Any process that stops, prevents, or reduces the frequency, rate or extent of the addition of ubiquitin groups to a protein.

Genes annotated directly (5):
- elp3.L (elongator acetyltransferase complex subunit 3 L homeolog): acts upstream of or within, IMP PMID:27189455
- mad2l2.S (mitotic arrest deficient 2 like 2 S homeolog): acts upstream of or within, IDA PMID:11459825
- n4bp1.L (nedd4 binding protein 1 L homeolog): acts upstream of or within, ISS
- nxn.S (nucleoredoxin S homeolog): acts upstream of or within, ISS
- spopl.L (speckle type POZ protein like L homeolog): acts upstream of or within, ISS

Further genes annotated to more specific terms (5):
fbxo5.L, fbxo5.S, plaa.S, usp44.L, usp44.S

Identifier: GO:0031397
Synonyms: down regulation of protein ubiquitination; down-regulation of protein ubiquitination; downregulation of protein ubiquitination
Parent terms: is a regulation of protein ubiquitination; is a negative regulation of protein modification by small protein conjugation or removal
Regulates: negatively regulates protein ubiquitination
Child terms with annotated genes: negative regulation of ubiquitin-protein transferase activity (5); negative regulation of protein polyubiquitination (1)
